Organism: Homo sapiens
Source: Enrichr library Rummagene signatures
Set type: gene sets mined from supplementary tables of open-access papers
Resource: https://rummagene.com/

Labelled down (65):
- ACTC1 (actin alpha cardiac muscle 1)
- APOE (apolipoprotein E)
- CCN1 (cellular communication network factor 1)
- CCN2 (cellular communication network factor 2)
- COL2A1 (collagen type II alpha 1 chain)
- COLEC12 (collectin subfamily member 12)
- DSTN (destrin, actin depolymerizing factor)
- EEF1A1 (eukaryotic translation elongation factor 1 alpha 1)
- EEF1A1P5 (eukaryotic translation elongation factor 1 alpha 1 pseudogene 5)
- EGR1 (early growth response 1)
- EMP2 (epithelial membrane protein 2)
- FOS (Fos proto-oncogene, AP-1 transcription factor subunit)
- GADD45B (growth arrest and DNA damage inducible beta)
- ID1 (inhibitor of DNA binding 1)
- IRX2 (iroquois homeobox 2)
- LBH (LBH regulator of Wnt signaling pathway)
- MYH6 (myosin heavy chain 6)
- MYL7 (myosin light chain 7)
- MYL9 (myosin light chain 9)
- NAV1 (neuron navigator 1)
- NRP2 (neuropilin 2)
- PLN (phospholamban)
- PPP1R12B (protein phosphatase 1 regulatory subunit 12B)
- PRDX1 (peroxiredoxin 1)
- PRDX4 (peroxiredoxin 4)
- RACK1 (receptor for activated C kinase 1)
- RBFOX2 (RNA binding fox-1 homolog 2)
- RPL12 (ribosomal protein L12)
- RPL13 (ribosomal protein L13)
- RPL15 (ribosomal protein L15)
- RPL19 (ribosomal protein L19)
- RPL23 (ribosomal protein L23)
- RPL26 (ribosomal protein L26)
- RPL26L1 (ribosomal protein L26 like 1)
- RPL3 (ribosomal protein L3)
- RPL32 (ribosomal protein L32)
- RPL34 (ribosomal protein L34)
- RPL36 (ribosomal protein L36)
- RPL37 (ribosomal protein L37)
- RPL37A (ribosomal protein L37a)
- RPL37AP8 (ribosomal protein L37a pseudogene 8)
- RPL39 (ribosomal protein L39)
- RPL5 (ribosomal protein L5)
- RPL6 (ribosomal protein L6)
- RPL7 (ribosomal protein L7)
- RPL7A (ribosomal protein L7a)
- RPLP1 (ribosomal protein lateral stalk subunit P1)
- RPS12 (ribosomal protein S12)
- RPS18 (ribosomal protein S18)
- RPS24 (ribosomal protein S24)
- RPS27A (ribosomal protein S27a)
- RPS3A (ribosomal protein S3A)
- RPS4X (ribosomal protein S4 X-linked)
- RPS6 (ribosomal protein S6)
- RPS7 (ribosomal protein S7)
- RPS8 (ribosomal protein S8)
- RPSA (ribosomal protein SA)
- RPSA2 (ribosomal protein SA 2)
- TAGLN (transgelin)
- TMEM258 (transmembrane protein 258)
- TNC (tenascin C)
- TNNC1 (troponin C1, slow skeletal and cardiac type)
- TNNI1 (troponin I1, slow skeletal type)
- TNNT2 (troponin T2, cardiac type)
- TPM1 (tropomyosin 1)

Gene set: PMC10156167-elife-86206-supp6.xlsx-Downregulated-Down Genes
Study: PMC10156167
